Organism: Homo sapiens
Source: Harmonizome dataset HMDB Metabolites of Enzymes
Set type: metabolite
Association: protein-metabolite associations by manual literature curation
Measurement: association by literature curation

Genes (21):
CHRNA10, CHRNA2, CHRNA9, CYP1A1, CYP1A2, CYP2A13, CYP2A6, CYP2B6, CYP2C19, CYP2C8, CYP2C9, CYP2D6, CYP2E1, CYP3A4, MAOA, MAOB, SLC22A1, SLC22A2, SLC22A3, SLC22A4, SLC22A5

Set: L(-)-Nicotine pestanal
Link: http://www.hmdb.ca/metabolites/HMDB01934
